Organism: Homo sapiens
Source: GenCC gene-disease validity submissions

Genes (1):
- RFXAP (regulatory factor X associated protein): strong (autosomal recessive, PanelApp Australia) PMID:9118943 PMID:11258423

Disease: MHC class II deficiency 4
Identifier: MONDO:0971015
